# 5-n-butyl-pyrazolo(1,5-a)pyrimidine

Organism: Homo sapiens
Source: Harmonizome dataset CTD Gene-Chemical Interactions
Set type: chemical
Association: gene-chemical associations by manual literature curation
Measurement: association by literature curation

Genes (7):
CAT, CYP1A2, CYP2C19, CYP2C9, CYP2D6, CYP3A4, EGLN2

Link: http://ctdbase.org/detail.go?type=chem&acc=C547858
